Transcription factor: ZSCAN32 (zinc finger and SCAN domain containing 32)
Species: Homo sapiens
Database: ChEA3 tissue library, endocrine glands
Content: genes co-expressed with the factor in samples of this tissue

Co-expressed genes (300):
AC016577.1, RP11-851M3.1, PRH1-PRR4, RPS4XP4, HMGB1P45, RP11-165N19.2, COX20P2, RP11-195C7.2, RP11-227H15.7, RPS24P6, PTPRVP, RP11-501C14.9, RPL7P30, TRMT112P3, TPT1P10, AKNAD1, RPL23AP11, RPL34P23, ATP5PDP1, RPL12P39, A4GNT, OSTCP4, VSNL1, AC015977.5, RP11-58A11.2,
RPL27AP8, RP5-854E16.2, RP11-159H22.1, AC092651.1, RPL21P67, RP11-173A6.2, KDM8, PLPPR1, GNG2, RPL27AP, RP11-214N15.5, SHCBP1L, NCAPGP2, RP11-484D2.3, RP11-166N6.3, NPIPA3, AC013429.5, ADAM1A, RP11-731J8.1, HMGN2P20, NLRP13, RPL21P9, RPL21P106, HMGN2P35, AC093107.7,
RP11-114H23.3, RP11-591L14.1, CTD-2213F21.1, RPL21P3, RPS4XP20, RP3-405J10.2, HSPD1P8, RPL29P7, MAP2K4P1, HMGB1P30, AC007618.3, ZNF582, HCRTR2, CIAPIN1, IGLV5-52, RP3-468K18.5, RHOXF1P3, GARIN2, RALYL, RP5-878I13.1, MMP21, GLRXP3, KRT18P61, TEX56P, ALG1L11P,
RP5-1057J7.1, KIR2DP1, ALG1L10P, RP11-841C19.1, RP4-761I2.5, AC007899.3, CREM, OR52A4P, TMEM14A, OR4A49P, RP11-730G20.2, OR4K3, HNRNPA1P64, RP11-402L1.12, NDUFB5P1, RP11-80I15.1, RPL21P112, VDAC3P1, RPL7AP57, RPL6P9, RP11-489M13.1, PPIAP10, RP11-182N22.7, ZKSCAN4, RP11-38G5.3,
KIF4B, HMGN2P11, RP11-54D18.4, RP11-395L14.17, RP11-734E19.1, SMIM18, PABPC1P8, HMGB1P16, GS1-309P15.4, RP11-51F16.9, SNRPEP5, ZNF807P, RPL23AP47, RPA2P3, PTTG3P, RPL21P116, AC105402.3, NUFIP1P1, RPL31P35, RPL23AP89, GCSHP4, AC094019.4, ATP6V0E1P2, AC009963.6, RP11-489C13.1,
RPL5P26, SNRPEP3, RP11-129H15.1, RPS27P26, DYNLL1P2, RBISP2, TMPRSS11A, RP11-23B7.4, VDAC1P2, RP11-219I21.1, CROCCP1, RP1-273G13.2, SLC9B1P3, BTF3P4, RP1-6P5.2, AC004066.2, RP11-719L21.1, RPL37P25, XXBAC-BPG34I8.3, RP3-455H14.1, RPSAP27, RP11-363I22.3, PDCL3P1, GPR18, AC006116.13,
VPS26AP1, RP11-445P17.5, C1DP5, RPL30P5, RP11-93L14.1, PKP4P1, HNRNPDP1, RP11-611O2.2, RPS20P21, CTB-2L9.1, EPCIP, CYP4A11, OR7E125P, GTF2IP23, GAPDHP27, AC002069.5, NF1P9, S100Z, ATP5MC1P4, RPL31P3, TBC1D3JP, RPL7AP15, PRH1, SAPCD1, NUDT2,
RP11-512F24.1, RP5-1174J21.2, RPL12P19, PPT2-EGFL8, RP4-566D2.1, RPL21P65, RP11-64K12.1, RP11-697H10.1, CIB4, RP1-49C23.1, KLF3P1, RP6-218J18.2, RPL22P22, AC097711.1, HSPD1P3, ADIPOR1P2, RP11-778J16.2, RPS12P23, RP11-332O19.2, RPS26P52, PHB1P8, AC020983.5, RP11-3K24.2, PIGFP1, BTF3P5,
CTC-463N11.1, NFU1, CCT5P2, AC010894.4, RPL7L1P8, RP11-810D13.1, CKS1B, CTC-209L16.1, RP11-561C5.4, TM4SF20, PDCL3P5, RP13-88F20.1, RPL7P46, NAT1, HMGB2P1, HNRNPA1P59, CHCHD2P6, TRMT11, RPS10P20, LSM3P2, RAD1P1, GCSHP3, CTC-326K19.6, AC090602.2, CTC-458A3.1,
NTNG2, NACAP8, RP11-597K23.1, RP11-488C13.1, RPL21P2, C2orf76, KB-1247B1.1, GOLGA6L10, CWC27, ATP5PBP3, HSPE1P7, RPS26P56, IL1R2, LMLN, RP11-429P3.2, HNRNPA1P21, ART1, CTB-134H23.2, RPRM, AC016549.1, PRKRA, ZNF624, EEF1B2P7, NPIPP1, CPO,
RPS10-NUDT3, AC244489.1, RPL17P41, ATPSCKMT, STAG3L4, RP11-744D14.1, MSH5-SAPCD1, TOX4P1, RPLP1P13, UBE2C, TMSB15A, RPS20P24, SLC24A5, TOMM20L, MED7, DAQB-143M3.10, RP11-417L14.1, RPSAP39, AC007563.4, RPL7P27, RP11-54D18.2, TBC1D26, TMEM26, RP11-760D2.7, NACAP5,
TROAP, AGAP9, GPS2P1, CTC-448F2.3, EIF4A2P1, NPIPA8, SINHCAFP1, CTC-250P20.2, AC091654.7, WDR25, SMARCB1, AGAP12P, NDUFB4P1, HSPA8P4, FAM86MP, CDC42P3, CDK1, RP11-464D20.2, PRR9, TPT1P6, METAP1D, RP5-1052I5.2, PPP1R42, SRR, CBX1P2
